HOXD12 (homeobox D12)
Homo sapiens, ChEA3 tissue library, prostate

Content: genes co-expressed with the factor in samples of this tissue

Co-expressed genes (300):
HOXD13, PCP4, PNMA8B, SPOCK3, ANGPT1, MASP1, SPARCL1, CAPN6, CDH22, HSPB8, ACTG2, TPM2, PRDM8, CCDC8, TMEM35A, TIMP3, PARM1, DCN, PGM5, CNN1, TCF21, CHRDL1, ACTA2, P3H2, SYNDIG1,
TAGLN, TCEAL2, SYNGR1, FBLN1, MYLK, DKK3, MATN2, RASL12, NEFH, CBX7, AFAP1L2, CYP27A1, JPH2, FBXL21P, ALAD, GNAO1, ADCY5, HOXD10, MMP2, MXRA7, EPHB6, ROR2, ACTC1, EVX2, TGFB3,
MAOB, VSIG2, EDNRA, CSRP1, JPH4, PAGE4, NDRG2, FGFR2, NLGN3, ADIRF, ASB2, ITIH5, TMEM252, PCDHGC3, WNT5B, PLP1, GSN, CLIP3, OSR2, LIMS2, ADGRA2, NBL1, ITM2B, ZBTB4, TGFB1I1,
RRAS, AOC3, OGN, ARMCX1, PENK, FZD7, SCARA3, C7, AZGP1, SLC12A4, KANK2, OLFML2A, TRBV5-4, SFRP5, CES1, ITM2C, DES, EFEMP2, UBA7, PGAP4, ECRG4, FAM107A, LTBP4, COL9A1, ALDH1A2,
CFD, MYOCD, PARVA, PTN, MRGPRF, MYH11, SLC16A5, DSTN, CHRM1, FCGRT, CD177, TGM4, MAGEH1, SPEG, LSAMP, EDN3, RP11-481K16.2, UNC5B, NYNRIN, FXYD1, TRAV5, ANGPTL2, TNFSF12, SH3BGRL, FXYD3,
POPDC2, GAS6, GPD1L, PYGM, APCDD1, ANO4, GAS1, FAIM2, MSMB, MCAM, ADAM33, SGCA, NUCB1, CNTN1, WFDC1, TNMD, MSRB3, WLS, FBLN5, KRT15, SEC14L2, DENND2B, STAT6, TMEM200B, EYA2,
ISL1, MYL9, HOXA13, TSPAN18, RBPMS, EMILIN1, ARHGEF40, KLK11, PODN, SLC6A2, PLPP3, C1S, SLC8A1, ARMCX2, RCAN2, PMP22, NTRK2, COL14A1, RP11-359I18.1, KANK1, SLC22A17, CTDSP2, UPK3A, NXPH3, DAAM2,
KCNMB1, CCL4L2, IRAG1, TRIM29, ALDH2, GPR174, LUM, CACNG4, C1R, PALLD, ANTXR2, SERPING1, SMTN, TIMP2, FIBIN, MCC, SLC18A2, SOX10, PCDH10, LDB3, CDC42EP3, JAZF1, STOM, MRAP2, SOD3,
CST3, RASD2, SFRP2, ILK, NLRP1, STAC, TMEM43, PDLIM7, P2RX1, LRCH2, BMP4, PAMR1, TPM1, SMOC1, EPAS1, SLC24A3, HSPB6, TAPBPL, EBF4, CCK, CCDC80, MTND2P14, SPRYD3, FILIP1L, FBLN2,
CD82, SLC15A2, RNF185, TBX2, ADH5, CPAMD8, A2M, DMPK, MEIS1, TSC22D3, RPRM, ACP3, TCF7L1, ZNF185, RP11-536C10.21, SLC2A5, SMIM10, FBXL7, FHL1, LITAF, IL2, MTND4P31, STAT5B, NDNF, AOX1,
KDR, VANGL2, TEF, PHF11, TMEM220, LLNLF-191C12.1, ATP2B4, DUSP1, GPR161, TRAF3IP2, COL4A2, DUOX1, COL16A1, TRANK1, TSPYL5, PRELP, COL4A6, ADA2, ADGRE3, GLIPR2, PNMT, PTGDS, ITGA7, FOXF1, AMT,
BEX4, PRKCB, ISLR, AQP1, NIPAL3, CPED1, ZNF423, NOP53, CCN2, SORBS3, CTSH, ARFGAP2, C1QTNF1, ITGA8, MFAP4, TRAV39, FZD1, FAT2, GLI3, BTN3A1, TMEM132C, PXMP4, VSTM4, PTK7, NR2F2
